# MBD6 (methyl-CpG binding domain protein 6)

Organism: Homo sapiens
Source: ChEA3 tissue library, endocrine glands
Content: genes co-expressed with the factor in samples of this tissue

Co-expressed genes (300):
CDK5RAP3, LENG8, PBX2, SNRNP70, WDR6, AC255361.1, SH2B1, ZMIZ2, RHPN1, RGL3, FHIP1B, DCST2, DTX3, PILRB, PABPC1L, RING1, ZMAT1, SRSF5, CPSF7, MYO15B, KRT18P13, GSTM2, PABPN1, PNPLA7, AKAP17A,
TMEM198B, MATCAP1, D2HGDH, PLA2G6, AHSA2P, LRCH4, RECQL5, NOXA1, RUSF1, ARHGAP33, INO80E, TAF1C, CACNA1I, SF1, PAN2, ZSCAN18, RXRB, TSC2, RP4-669P10.19, CIRBP, UBA7, ATN1, PHC1, LRRC75B, POGZ,
SLC25A29, NRBP2, PHF1, MTMR9LP, ZNF76, RP5-966M1.6, TSPOAP1, SRRM2, LCN12, ECHDC2, NKX2-1, RGL2, ZNF692, TDRP, SGSM2, ARVCF, FUS, LUC7L3, GGT7, GOLGA8J, FHIP2B, IER2, PJVK, EPHB6, CNKSR1,
PLVAP, ENPP7P11, DUOXA1, UPF3A, EPS8L1, PNN, ANO7L1, USP20, STK36, CYTH2, LTBP3, ALS2CL, MSL1, SLCO2A1, AKAP8L, EGR1, SAP25, ACCS, RTEL1-TNFRSF6B, PLXNB1, PATZ1, DDX5, NPIPA1, APBB3, KCNC3,
PPARD, KLKB1, RAB11B, GBA2, RAPGEF3, FAAH, KRTDAP, HDAC7, ARGLU1, VEGFA, HNRNPH3, GSDMD, ABCA2, BDH2, ACOX2, JMJD7-PLA2G4B, ENDOU, DUS1L, RPL9P29, SPATA20, SCN4B, GABBR1, TLE5, ZDHHC11B, LUC7L,
UBTF, MAN2C1, EPOR, ZNF512B, BAHCC1, RP4-798A17.5, MNMIP1, CPSF1, DCAF8, EML3, ACIN1, MIB2, IFT140, DENND6B, ZNF513, CRTC1, SLC25A27, PARP10, TMEM259, PRPF40B, GOLGA8B, MAPK8IP3, ENGASE, TDRD10, HSD17B3,
PRSS50, SLC16A8, RPL39P40, PLCH2, RP11-206L10.2, FBF1, FHOD1, ESAM, SSH3, PRR12, H2AB3, FBRS, ARHGEF19, ACBD4, SLC22A17, IZUMO4, MTERF4, CPT1B, OSBPL7, CCNL2, LTBP4, RBM17, LUC7L2, SAT1, GOLGA8A,
NPIPB3, IRF3, PPIL2, NLRP1, RP11-168A11.4, STX16, CRELD1, EEF1DP4, SH3GLB2, TRPC2, VAMP1, CRIP2, VSIG2, SIX5, ABTB1, MXD4, KRTAP5-10, TPCN1, COL16A1, TUBGCP6, RCBTB2, TIA1, TTLL3, CALCOCO1, KIF12,
HDAC1, PNISR, TAF6L, PPP1R12C, RP11-521C10.1, PPP1R14C, AKT2, MAGOH2P, ZNF580, NPIPB5, TPT1, ARHGEF17, CD34, E4F1, GORASP1, BMP7, MCF2L, LCAT, MTA1, RP4-816N1.8, USF2, CLK2, TNFSF13, INPPL1, ABHD14B,
HSF4, RBM6, MAPK15, SCRN2, TAFAZZIN, CCHCR1, SAFB2, GTPBP6, AP1G2, DOC2GP, TRAF4, SUPT5H, PHLDB1, TSPYL2, ROBO4, SUGP2, RBPMS, SRRT, SLC38A10, KRTAP5-9, CNOT3, OBSL1, FAM157A, NSUN5P1, NXF1,
STK25, AC008746.5, PRKRIP1, HNRNPH1, CORO1B, BCAM, ZFP36L2, DOCK6, BHLHE41, CLASRP, CLDN3, PPP6R2, ZFP36, TBCD, ABO, RP11-735A19.3, DDX42, KAT2A, MMP15, NISCH, KSR1, TOM1L2, CAMSAP3, NHERF2, RP11-1348G14.6,
ENTREP1, CPE, ABCA7, RIOX2, MST1P2, TMEM234, PRSS16, EXD3, FOLR1, CSNK1D, HNRNPA2B1, ZNF10, CAPSL, HNRNPUL2, NFATC4, OR7E154P, GOLGA8N, HNRNPA3, ARHGAP27, HIRA, DNAJB2, PRR14, PGGHG, CD81, CIMAP1B
